abnormal parotid gland physiology
Mus musculus, Mouse Genome Informatics, Mammalian Phenotype annotations of single-gene genotypes

any functional anomaly of either of the largest of the major salivary glands situated below and in front of each ear

Identifier: MP:0013532
Synonyms: abnormal external salivary gland physiology; abnormal glandula parotidea physiology; abnormal glandula parotis physiology; abnormal parotid gland function; abnormal parotid physiology
Parent terms: is a abnormal major salivary gland physiology
Child terms with annotated genes: parotid gland inflammation (5)

Genes whose perturbation gives this phenotype (2):
- cri (cribriform degeneration): cri/cri PMID:4549943
- Slc9a1 (solute carrier family 9 (sodium/hydrogen exchanger), member 1): Slc9a1<tm1Smb>/Slc9a1<tm1Smb> PMID:11358967

Further genes annotated to more specific terms (5):
- Aire (autoimmune regulator)
- Ccr7 (C-C motif chemokine receptor 7)
- Ccl21a (C-C motif chemokine ligand 21 (serine))
- Traf3ip2 (TRAF3 interacting protein 2)
- Il12rb2 (interleukin 12 receptor, beta 2)
